Organism: Rattus norvegicus
Source: Gene Ontology annotations
Aspect: biological process
Evidence codes: IBA biological aspect of ancestor; IEA electronic annotation; IGI genetic interaction; IMP mutant phenotype; ISO sequence orthology; ISS sequence or structural similarity

Genes annotated directly (12):
- Alox12 (arachidonate 12-lipoxygenase, 12S type): involved in, IMP PMID:15105833
- Ccn2 (cellular communication network factor 2): involved in, IMP PMID:19625611
- Dab2ip (DAB2 interacting protein): involved in, ISS; ISO
- Hsf1 (heat shock transcription factor 1): involved in, IMP PMID:21192280
- Jun (Jun proto-oncogene, AP-1 transcription factor subunit): involved in, IMP PMID:15105833
- Mir26b (microRNA 26b): acts upstream of, IGI with UniProtKB:Q01094 (has input Casp8; occurs in cerebral cortex neuron; has input Apaf1; occurs in cerebral cortex neuron; has input Map3k14) PMID:24027266
- Pml (PML nuclear body scaffold): acts upstream of or within, ISO | involved in, IEA
- Rps3 (ribosomal protein S3): involved in, IBA; ISO
- Rps3l1 (ribosomal protein S3 like 1): involved in, IBA; IEA
- Sp1 (Sp1 transcription factor): involved in, IEA; ISO
- Traf7 (TNF receptor associated factor 7): involved in, IEA; ISO
- Trim39 (tripartite motif-containing 39): involved in, IBA; ISO

Genes annotated directly: acts upstream of or within, ISO (29):
- Jak2 (Janus kinase 2)
- Pten (phosphatase and tensin homolog)
- Tp73 (tumor protein p73)
- Myc (MYC proto-oncogene, bHLH transcription factor)
- Ctsh (cathepsin H)
- Ngfr (nerve growth factor receptor)
- Il19 (interleukin 19)
- Mapk8 (mitogen-activated protein kinase 8)
- Prkcd (protein kinase C, delta)
- Tp53inp1 (tumor protein p53 inducible nuclear protein 1)
- Casp2 (caspase 2)
- Maged1 (MAGE family member D1)
- Camk2b (calcium/calmodulin-dependent protein kinase II beta)
- Cradd (CARD and death domain containing adaptor protein)
- Daxx (death-domain associated protein)
- Inhbb (inhibin subunit beta B)
- Mapk9 (mitogen-activated protein kinase 9)
- Ctsc (cathepsin C)
- Adora2a (adenosine A2a receptor)
- Ing5 (inhibitor of growth family, member 5)
- Bid (BH3 interacting domain death agonist)
- Tp63 (tumor protein p63)
- Osm (oncostatin M)
- Pdcd7 (programmed cell death 7)
- Apaf1 (apoptotic peptidase activating factor 1)
- Bmf (Bcl2 modifying factor)
- Eef1e1 (eukaryotic translation elongation factor 1 epsilon 1)
- Inca1 (inhibitor of CDK, cyclin A1 interacting protein 1)
- Nfatc4 (nuclear factor of activated T-cells 4)

Genes annotated directly: involved in, ISO (7):
Tpd52l1, Tgfbr1, Ifnb1, Mir449a, Fas, Pparg, Wnt5a

Further genes annotated to more specific terms (134):
- Adcy10 (adenylate cyclase 10)
- Agt (angiotensinogen)
- Agtr2 (angiotensin II receptor, type 2)
- App (amyloid beta precursor protein)
- Atf3 (activating transcription factor 3)
- Bad (BCL2-associated agonist of cell death)
- Bax (BCL2 associated X, apoptosis regulator)
- Bbc3 (Bcl-2 binding component 3)
- Bcap31 (B-cell receptor-associated protein 31)
- Bcl10 (BCL10, immune signaling adaptor)
- Bcl2l11 (Bcl2-like 11)
- Bcl2l14 (Bcl2-like 14)
- Bclaf1 (BCL2-associated transcription factor 1)
- Becn1 (beclin 1)
- Bmpr1b (bone morphogenetic protein receptor type 1B)
- Bok (BCL2 family apoptosis regulator BOK)
- Bub1 (BUB1 mitotic checkpoint serine/threonine kinase)
- Casp8 (caspase 8)
- Cav1 (caveolin 1)
- Cd40lg (CD40 ligand)
- Clu (clusterin)
- Ctnna1 (catenin alpha 1)
- Cyct (cytochrome c, testis)
- Cyld (CYLD lysine 63 deubiquitinase)
- Dapk3 (death-associated protein kinase 3)
- Ddit3 (DNA-damage inducible transcript 3)
- Dedd2 (death effector domain containing 2)
- Ei24 (EI24, autophagy associated transmembrane protein)
- Eif2ak3 (eukaryotic translation initiation factor 2 alpha kinase 3)
- Eif5a (eukaryotic translation initiation factor 5A)
- Fadd (Fas associated via death domain)
- Faf1 (Fas associated factor 1)
- Faslg (Fas ligand)
- Fbh1 (F-box DNA helicase 1)
- Fbxw7 (F-box and WD repeat domain containing 7)
- Fis1 (fission, mitochondrial 1)
- Flcn (folliculin)
- G0s2 (G0/G1switch 2)
- Gper1 (G protein-coupled estrogen receptor 1)
- Gsdme (gasdermin E)
- Htra2 (HtrA serine peptidase 2)
- Hyal2 (hyaluronidase 2)
- Il20ra (interleukin 20 receptor subunit alpha)
- Inhba (inhibin subunit beta A)
- Itm2c (integral membrane protein 2C)
- Jak3 (Janus kinase 3)
- Knl1 (kinetochore scaffold 1)
- Lck (LCK proto-oncogene, Src family tyrosine kinase)
- Lta (lymphotoxin alpha)
- Ltbr (lymphotoxin beta receptor)
- Mal (mal, T-cell differentiation protein)
- Mcl1 (MCL1 apoptosis regulator, BCL2 family member)
- Mir16-2 (microRNA 16-2)
- Mir186 (microRNA 186)
- Mir27b (microRNA 27b)
- Mmp2 (matrix metallopeptidase 2)
- Msx1 (msh homeobox 1)
- Mtch2 (mitochondrial carrier 2)
- Nacc2 (NACC family member 2)
- Nck1 (NCK adaptor protein 1)
- Nck2 (NCK adaptor protein 2)
- Nf1 (neurofibromin 1)
- Nherf1 (NHERF family PDZ scaffold protein 1)
- Nkx3-1 (NK3 homeobox 1)
- Nox1 (NADPH oxidase 1)
- Nupr1 (nuclear protein 1, transcriptional regulator)
- Pak2 (p21 (RAC1) activated kinase 2)
- Park7 (Parkinsonism associated deglycase)
- Pawr (pro-apoptotic WT1 regulator)
- Pdcd5 (programmed cell death 5)
- Pdia3 (protein disulfide isomerase family A, member 3)
- Pea15 (proliferation and apoptosis adaptor protein 15)
- Pias4 (protein inhibitor of activated STAT, 4)
- Plscr1 (phospholipid scramblase 1)
- Pmaip1 (phorbol-12-myristate-13-acetate-induced protein 1)
- Ppp1ca (protein phosphatase 1 catalytic subunit alpha)
- Ppp2ca (protein phosphatase 2 catalytic subunit alpha)
- Ppp2r1a (protein phosphatase 2 scaffold subunit A alpha)
- Ppp2r1b (protein phosphatase 2 scaffold subunit A beta)
- Prkra (protein activator of interferon induced protein kinase EIF2AK2)
- Psen2 (presenilin 2)
- Ptpn2 (protein tyrosine phosphatase, non-receptor type 2)
- Ptprc (protein tyrosine phosphatase, receptor type, C)
- Pycard (PYD and CARD domain containing)
- Rad9a (RAD9 checkpoint clamp component A)
- Ralbp1 (ralA binding protein 1)
- Rbck1 (RANBP2-type and C3HC4-type zinc finger containing 1)
- Ret (ret proto-oncogene)
- Ripk1 (receptor interacting serine/threonine kinase 1)
- Ripk3 (receptor-interacting serine-threonine kinase 3)
- Rnf183 (ring finger protein 183)
- Rpl26 (ribosomal protein L26)
- Rps7 (ribosomal protein S7)
- Runx3 (RUNX family transcription factor 3)
- S100a8 (S100 calcium binding protein A8)
- S100a9 (S100 calcium binding protein A9)
- Septin4 (septin 4)
- Serinc3 (serine incorporator 3)
- Sfpq (splicing factor proline and glutamine rich)
- Sfrp1 (secreted frizzled-related protein 1)
- Sh3glb1 (SH3 domain -containing GRB2-like endophilin B1)
- Siah1 (siah E3 ubiquitin protein ligase 1)
- Siglec1 (sialic acid binding Ig like lectin 1)
- Sirt1 (sirtuin 1)
- Skil (SKI-like proto-oncogene)
- Sod1 (superoxide dismutase 1)
- Spop (speckle type BTB/POZ protein)
- Srpx (sushi-repeat-containing protein, X-linked)
- Steap3 (STEAP3 metalloreductase)
- Stk3 (serine/threonine kinase 3)
- Stk4 (serine/threonine kinase 4)
- Styxl1 (serine/threonine/tyrosine interacting-like 1)
- Taf6 (TATA-box binding protein associated factor 6)
- Tgfb2 (transforming growth factor, beta 2)
- Thbs1 (thrombospondin 1)
- Tlr4 (toll-like receptor 4)
- Tlr6 (toll-like receptor 6)
- Tnf (tumor necrosis factor)
- Tnfrsf12a (TNF receptor superfamily member 12A)
- Tnfsf10 (TNF superfamily member 10)
- Tnfsf11 (TNF superfamily member 11)
- Tnfsf12 (TNF superfamily member 12)
- Tnfsf14 (TNF superfamily member 14)
- Tnfsf15 (TNF superfamily member 15)
- Tp53 (tumor protein p53)
- Tp53bp1 (tumor protein p53 binding protein 1)
- Traf2 (Tnf receptor-associated factor 2)
- Trps1 (transcriptional repressor GATA binding 1)
- Ubb (ubiquitin B)
- Unc5b (unc-5 netrin receptor B)
- Vnn1 (vanin 1)
- Wdr35 (WD repeat domain 35)
- Wwox (WW domain-containing oxidoreductase)
- Zswim2 (zinc finger, SWIM-type containing 2)

GO term: positive regulation of apoptotic signaling pathway
Any process that activates or increases the frequency, rate or extent of apoptotic signaling pathway.
Identifier: GO:2001235
Synonyms: positive regulation of apoptotic signalling pathway
Parent terms: is a positive regulation of signal transduction; is a positive regulation of apoptotic process; is a regulation of apoptotic signaling pathway
Regulates: positively regulates apoptotic signaling pathway
Child terms with annotated genes: positive regulation of extrinsic apoptotic signaling pathway (69); positive regulation of intrinsic apoptotic signaling pathway (77)
